Gene set: PMC9307778-41467 2022 31919 MOESM8 ESM.xlsx-CRISPRI SCREEN FDR0 1 SE Down-Unnamed 6
Species: Homo sapiens
Database: Enrichr library Rummagene signatures
Study: PMC9307778
Set type: gene sets mined from supplementary tables of open-access papers
Resource: https://rummagene.com/

Labelled down (26):
KLF16 SLC10A3 NPAS3 USP44 ALDH1L2 BIRC3 ATF3 RBM43 ITGA2 SAA2 IL4I1 OPA3 TMEM185B LTB DIS3L SLC40A1 BCL6 MOCOS MAML3 GCNT3 LCN2 IGFBP5 KSR1 MMP7 SAA1
CYP1A1
